GO term: mast cell differentiation
Species: Macaca mulatta
Database: Gene Ontology annotations
Description: The process in which a relatively unspecialized myeloid precursor cell acquires the specialized features of a mast cell. A mast cell is a cell that is found in almost all tissues containing numerous basophilic granules and capable of releasing large amounts of histamine and heparin upon activation.
Identifier: GO:0060374
Parent terms: is a myeloid leukocyte differentiation
Aspect: biological process
Evidence codes: IEA electronic annotation

Genes annotated directly (1):
- KIT (KIT proto-oncogene, receptor tyrosine kinase): involved in, IEA
